Haloferax prahovense DSM 18310: curated Gene Ontology annotations
Source: UniProt-GOA
Evidence codes: EXP inferred from experiment

homoserine O-acetyltransferase activity (molecular function, GO:0004414)
- metXA (Homoserine O-acetyltransferase): enables, EXP PMID:28581482
